# GO0070083 clathrin sculpted monoamine transport vesicle membrane

Organism: Homo sapiens
Source: miEAA, miRWalk GO mature

microRNAs (4):
- hsa-let-7e-5p
- hsa-miR-26b-5p
- hsa-miR-335-5p
- hsa-miR-34a-5p
